Organism: Homo sapiens
Source: Rat Genome Database disease ontology annotations
Evidence codes: EXP inferred from experiment; IAGP association of genotype and phenotype

Genes annotated directly (4):
- HRAS (HRas proto-oncogene, GTPase): EXP from CTD PMID:22683711; IAGP from OMIM; IAGP PMID:22683711
- KRAS (KRas proto-oncogene, GTPase): EXP from CTD PMID:22683711; IAGP from OMIM; IAGP from ClinVar PMID:11668624; 4 more
- NRAS (NRAS proto-oncogene, GTPase): EXP from CTD; IAGP from OMIM; IAGP from ClinVar PMID:12727991; 1 more
- PIK3CA (phosphatidylinositol-4,5-bisphosphate 3-kinase catalytic subunit alpha): IAGP from ClinVar PMID:15016963

Disease: linear nevus sebaceous syndrome
A syndrome characterized by sebaceous nevi typically on the face and associated with variable ipsilateral abnormalities of the central nervous system, ocular anomalies, and skeletal defects that has material basis in somatic mosaic mutations in the NRAS, HRAS, or KRAS genes on chromosomes 1p13.2, 11p15.5, or 12p12.1, respectively.
Identifier: DOID:0111530
Synonyms: epidermal nevus syndrome; Feuerstein Mims syndrome; inflammatory linear verrucose epidermal nevus; inflammatory linear verrucous epidermal naevus; Jadassohn nevus phakomatosis; Jadassohn Nevus Sebaceus
Parent terms: is a Neurocutaneous Syndromes; is a Nevus; is a Multiple Abnormalities
Child terms with annotated genes: Sebaceous Nevus Syndrome and Hemimegalencephaly (2)
